# TG(20:2n6/15:0/22:5(4Z,7Z,10Z,13Z,16Z))

Organism: Homo sapiens
Source: Harmonizome dataset HMDB Metabolites of Enzymes
Set type: metabolite
Association: protein-metabolite associations by manual literature curation
Measurement: association by literature curation

Genes (34):
CPT2, APOE, MOGAT3, APOA5, PNLIP, CPT1A, DGAT1, APOA1, MGLL, LIPE, CETP, PNPLA4, LIPG, SLC27A1, LPL, PNPLA3, LIPC, LIPA, APOC3, CES1, CD36, CEL, P4HB, MTTP, PLB1,
APOB, APOA4, PNLIPRP1, MOGAT2, PNLIPRP2, MOGAT1, LIPF, DGAT2, CPT1B

Link: http://www.hmdb.ca/metabolites/HMDB53282
